microRNA set: female pregnancy (GO:0007565)
Species: Homo sapiens
Database: miEAA, GO Annotations indirect mature

microRNAs (303):
hsa-miR-183-3p, hsa-miR-8077, hsa-miR-4302, hsa-miR-503-5p, hsa-miR-3689e, hsa-miR-1915-3p, hsa-miR-375-3p, hsa-miR-1250-3p, hsa-miR-6769b-3p, hsa-miR-603, hsa-miR-8085, hsa-miR-490-3p, hsa-miR-126-3p, hsa-miR-29a-3p, hsa-miR-195-5p, hsa-miR-4468, hsa-miR-204-5p, hsa-miR-501-5p, hsa-miR-138-5p, hsa-miR-4795-3p, hsa-miR-3686, hsa-miR-4635, hsa-miR-5193, hsa-miR-6877-3p, hsa-miR-152-3p,
hsa-miR-6858-5p, hsa-miR-8084, hsa-miR-3182, hsa-miR-1323, hsa-miR-6888-5p, hsa-miR-4301, hsa-miR-574-5p, hsa-miR-548av-5p, hsa-miR-6133, hsa-miR-1255b-5p, hsa-miR-4778-3p, hsa-miR-4762-5p, hsa-miR-616-3p, hsa-miR-224-5p, hsa-miR-1252-3p, hsa-miR-449a, hsa-miR-27b-3p, hsa-miR-143-3p, hsa-miR-429, hsa-miR-200b-3p, hsa-miR-539-5p, hsa-miR-607, hsa-miR-1258, hsa-miR-483-3p, hsa-miR-8080,
hsa-miR-2276-5p, hsa-miR-4653-5p, hsa-miR-7160-5p, hsa-miR-6818-5p, hsa-miR-7109-3p, hsa-miR-26b-5p, hsa-miR-8055, hsa-miR-5705, hsa-miR-590-3p, hsa-miR-8485, hsa-miR-4775, hsa-miR-8073, hsa-miR-9-5p, hsa-miR-6868-3p, hsa-miR-4704-3p, hsa-miR-20a-5p, hsa-miR-18a-3p, hsa-miR-22-3p, hsa-miR-3689a-5p, hsa-miR-3124-3p, hsa-miR-452-3p, hsa-miR-3139, hsa-miR-124-3p, hsa-miR-4789-3p, hsa-miR-6130,
hsa-miR-660-3p, hsa-miR-5007-3p, hsa-miR-3150b-3p, hsa-miR-4469, hsa-miR-4646-3p, hsa-miR-365a-3p, hsa-miR-21-3p, hsa-miR-4451, hsa-miR-578, hsa-miR-5011-5p, hsa-miR-548o-3p, hsa-miR-6845-3p, hsa-miR-29c-3p, hsa-miR-5196-3p, hsa-miR-181d-5p, hsa-miR-211-5p, hsa-miR-4453, hsa-miR-18a-5p, hsa-miR-708-5p, hsa-miR-4540, hsa-miR-30e-3p, hsa-miR-21-5p, hsa-miR-16-1-3p, hsa-miR-4251, hsa-miR-664a-3p,
hsa-miR-4538, hsa-miR-3121-5p, hsa-miR-3183, hsa-miR-4663, hsa-miR-1305, hsa-miR-215-5p, hsa-miR-4528, hsa-miR-877-5p, hsa-miR-379-5p, hsa-miR-192-5p, hsa-miR-450b-5p, hsa-miR-4723-3p, hsa-miR-628-5p, hsa-miR-206, hsa-miR-181b-5p, hsa-miR-6749-3p, hsa-miR-184, hsa-miR-6819-3p, hsa-miR-3681-3p, hsa-miR-1197, hsa-miR-16-5p, hsa-let-7a-5p, hsa-miR-539-3p, hsa-miR-135a-5p, hsa-miR-29b-3p,
hsa-miR-128-3p, hsa-miR-34c-5p, hsa-miR-96-5p, hsa-miR-106a-3p, hsa-miR-329-3p, hsa-miR-6505-5p, hsa-miR-4306, hsa-miR-6867-5p, hsa-miR-6826-3p, hsa-miR-6165, hsa-miR-182-5p, hsa-miR-548x-5p, hsa-miR-98-5p, hsa-miR-548aw, hsa-miR-4784, hsa-miR-4433b-5p, hsa-miR-548f-5p, hsa-miR-1976, hsa-miR-548au-3p, hsa-miR-3924, hsa-miR-3655, hsa-miR-4720-3p, hsa-miR-512-3p, hsa-miR-3689b-5p, hsa-miR-548aj-5p,
hsa-miR-449b-5p, hsa-miR-6770-5p, hsa-miR-34a-3p, hsa-miR-486-5p, hsa-miR-548n, hsa-miR-6127, hsa-miR-6131, hsa-miR-199b-5p, hsa-miR-6731-5p, hsa-miR-8066, hsa-miR-5692a, hsa-miR-148a-3p, hsa-miR-199a-5p, hsa-miR-221-5p, hsa-miR-362-3p, hsa-miR-30b-5p, hsa-miR-3622b-3p, hsa-miR-1468-3p, hsa-miR-331-5p, hsa-miR-15a-3p, hsa-miR-146a-3p, hsa-miR-15b-5p, hsa-miR-6074, hsa-miR-1-3p, hsa-miR-133a-5p,
hsa-miR-6873-5p, hsa-miR-6088, hsa-miR-642a-5p, hsa-miR-105-5p, hsa-miR-4689, hsa-miR-548g-5p, hsa-miR-3671, hsa-miR-7853-5p, hsa-miR-34b-3p, hsa-miR-34b-5p, hsa-miR-153-5p, hsa-miR-6837-3p, hsa-miR-200c-3p, hsa-miR-125b-5p, hsa-miR-6758-5p, hsa-miR-573, hsa-miR-1825, hsa-miR-8054, hsa-miR-19b-3p, hsa-miR-6868-5p, hsa-miR-548c-3p, hsa-miR-6802-3p, hsa-miR-636, hsa-miR-205-5p, hsa-miR-28-5p,
hsa-miR-500a-5p, hsa-miR-744-5p, hsa-miR-103a-3p, hsa-miR-4708-5p, hsa-miR-335-3p, hsa-miR-26a-1-3p, hsa-miR-412-3p, hsa-miR-4770, hsa-miR-4786-3p, hsa-miR-5680, hsa-miR-6760-5p, hsa-miR-4753-3p, hsa-miR-3529-5p, hsa-miR-6844, hsa-miR-301b-5p, hsa-miR-6892-3p, hsa-miR-3689f, hsa-miR-3156-3p, hsa-miR-7153-3p, hsa-miR-6765-3p, hsa-miR-5579-3p, hsa-miR-4695-3p, hsa-miR-15a-5p, hsa-miR-4452, hsa-miR-335-5p,
hsa-miR-3616-5p, hsa-miR-1255a, hsa-miR-6129, hsa-miR-141-3p, hsa-miR-6783-5p, hsa-miR-181c-5p, hsa-miR-6083, hsa-miR-301a-5p, hsa-miR-136-5p, hsa-miR-1284, hsa-miR-6817-3p, hsa-miR-6807-5p, hsa-miR-33a-5p, hsa-miR-190a-3p, hsa-miR-6509-5p, hsa-miR-1277-5p, hsa-miR-3691-3p, hsa-miR-4789-5p, hsa-miR-877-3p, hsa-miR-3941, hsa-miR-497-5p, hsa-miR-1183, hsa-miR-181a-5p, hsa-miR-218-5p, hsa-miR-4279,
hsa-miR-4510, hsa-miR-448, hsa-miR-142-3p, hsa-miR-587, hsa-miR-7843-3p, hsa-miR-27a-3p, hsa-miR-190b-5p, hsa-miR-214-3p, hsa-miR-4289, hsa-miR-125a-5p, hsa-miR-4797-5p, hsa-miR-532-3p, hsa-miR-7156-3p, hsa-miR-4487, hsa-miR-4480, hsa-miR-4670-3p, hsa-miR-1248, hsa-miR-6856-5p, hsa-miR-3622a-3p, hsa-miR-451a, hsa-miR-34a-5p, hsa-miR-494-3p, hsa-miR-4650-3p, hsa-miR-4804-3p, hsa-miR-129-5p,
hsa-miR-885-3p, hsa-miR-24-2-5p, hsa-miR-153-3p, hsa-miR-139-5p, hsa-miR-500b-3p, hsa-miR-4742-3p, hsa-miR-548k, hsa-miR-7-5p, hsa-miR-485-3p, hsa-miR-4524a-3p, hsa-miR-33b-5p, hsa-miR-17-5p, hsa-miR-4722-5p, hsa-miR-4803, hsa-miR-4644, hsa-miR-148b-3p, hsa-miR-185-5p, hsa-miR-376c-3p, hsa-miR-3921, hsa-miR-4282, hsa-miR-4697-3p, hsa-miR-216a-3p, hsa-miR-6754-3p, hsa-miR-1237-3p, hsa-miR-1253,
hsa-miR-196b-5p, hsa-miR-630, hsa-miR-361-5p
